selegiline
Homo sapiens, DSigDB

Evidence: ChEMBL activity

Targets (6):
- CYP2D6 (cytochrome P450 family 2 subfamily D member 6 (gene/pseudogene))
- CYP2C19 (cytochrome P450 family 2 subfamily C member 19)
- MAOB (monoamine oxidase B)
- MAOA (monoamine oxidase A)
- CYP2C9 (cytochrome P450 family 2 subfamily C member 9)
- CYP3A4 (cytochrome P450 family 3 subfamily A member 4)
